phospholipase C-activating G protein-coupled acetylcholine receptor signaling pathway (GO:0007207)
Homo sapiens, miEAA, GO Annotations indirect mature

microRNAs (10):
hsa-miR-107, hsa-miR-129-5p, hsa-miR-29b-2-5p, hsa-miR-3140-3p, hsa-miR-335-5p, hsa-miR-4446-5p, hsa-miR-4755-5p, hsa-miR-5006-3p, hsa-miR-642a-5p, hsa-miR-659-3p
